GO Molecular Function Annotations 2023
Organism: Homo sapiens
Source: Harmonizome
curated annotations of genes with molecular functions

SGPL1 (sphinganine-1-phosphate aldolase activity; Catalysis of the reaction: sphinganine 1-phosphate = phosphoethanolamine + palmitaldehyde. (Gene Ontology, GO_0008117))
SPTLC1, SPTLC2, SPTLC3, SPTSSA, SPTSSB (C-palmitoyltransferase activity; Catalysis of the transfer of a palmitoyl group to a carbon atom on the acceptor molecule. (Gene Ontology, GO_0016454))
DDR1, DDR2, ITGA11, ITGA2, OSCAR (collagen receptor activity; Combining with a collagen and transmitting the signal from one side of the membrane to the other to initiate a change in cell activity. (Gene Ontology, GO_0038064))
BCO1, BCO2 (carotenoid dioxygenase activity)
HPRT1 (guanine phosphoribosyltransferase activity; Catalysis of the reaction: GMP + diphosphate = guanine + 5-phospho-alpha-D-ribose 1-diphosphate. (Gene Ontology, GO_0052657))
NOPCHAP1 (box C/D snoRNP complex binding)
PIKFYVE, PIP5K1A, PIP5K1B (1-phosphatidylinositol-3-phosphate 5-kinase activity; Catalysis of the reaction: a 1-phosphatidyl-1D-myo-inositol 3-phosphate + ATP = a 1-phosphatidyl-1D-myo-inositol 3,5-bisphosphate + ADP + 2 H(+). (Gene Ontology, GO_0000285))
CHPF, CHPF2, CHSY1, CHSY3 (N-acetylgalactosaminyl-proteoglycan 3-beta-glucuronosyltransferase activity; Catalysis of the reaction: N-acetyl-beta-D-galactosaminyl-(1,4)-beta-D-glucuronosyl-proteoglycan + UDP-alpha-D-glucuronate = beta-D-glucuronosyl-(1,3)-N-acetyl-beta-D-galactosaminyl-(1,4)-beta-D-glucuronosyl-proteoglycan + UDP. (Gene Ontology, GO_0050510))
SLC52A1 (glycolipid floppase activity)
AQP8 (methylammonium channel activity)
CXCL10, CXCL11, CXCL13, CXCL9, PF4 (CXCR3 chemokine receptor binding; Interacting selectively and non-covalently with a the CXCR3 chemokine receptor. (Gene Ontology, GO_0048248))
PIPOX (sarcosine oxidase activity; Catalysis of the reaction: H(2)O + O(2) + sarcosine = formaldehyde + glycine + H(2)O(2). (Gene Ontology, GO_0008115))
B4GALNT1 ((N-acetylneuraminyl)-galactosylglucosylceramide N-acetylgalactosaminyltransferase activity; Catalysis of the reaction: UDP-N-acetyl-D-galactosamine + (N-acetylneuraminyl)-D-galactosyl-D-glucosylceramide = UDP + N-acetyl-D-galactosaminyl-(N-acetylneuraminyl)-D-galactosyl-D-glucosylceramide. (Gene Ontology, GO_0003947))
ABHD1, ABHD15, ABHD2, ABHD3 (short-chain carboxylesterase activity; Catalysis of the reaction: a carboxylic ester + H2O = an alcohol + a carboxylic anion, where the carboxylic chain has 8 or fewer carbon atoms. (Gene Ontology, GO_0034338))
SLC17A6, SLC17A7, SLC17A8 (L-glutamate uniporter activity)
IL6ST, LIFR, OSMR (oncostatin-M receptor activity; Combining with oncostatin-M and transmitting the signal from one side of the membrane to the other to initiate a change in cell activity. (Gene Ontology, GO_0004924))
PAX8, TSHR (thyroid-stimulating hormone receptor activity; Combining with thyroid-stimulating hormone to initiate a change in cell activity. (Gene Ontology, GO_0004996))
DCPH1 (carboxyl-O-methyltransferase activity; Catalysis of the transfer of a methyl group to the carboxyl group of an acceptor molecule to form a methyl ester. (Gene Ontology, GO_0010340))
PFKFB1, PFKFB2, PFKFB3, PFKFB4 (6-phosphofructo-2-kinase activity; Catalysis of the reaction: beta-D-fructose 6-phosphate + ATP = beta-D-fructose 2,6-bisphosphate + ADP + 2 H(+). (Gene Ontology, GO_0003873))
CLU (mono-ADP-D-ribose binding)
LACC1, MTAP (S-methyl-5-thioadenosine phosphorylase activity; Catalysis of the reaction: 5'-methylthioadenosine + phosphate = adenine + 5-methylthio-D-ribose 1-phosphate. (Gene Ontology, GO_0017061))
ADAP1, ADAP2, ASTN2, ITPR3, SYT2 (inositol 1,3,4,5 tetrakisphosphate binding; Interacting selectively and non-covalently with inositol 1,3,4,5 tetrakisphosphate. (Gene Ontology, GO_0043533))
EDN1, EDN2, EDN3 (endothelin B receptor binding; Interacting selectively and non-covalently with an endothelin B receptor. (Gene Ontology, GO_0031708))
PIP5K1A, PIP5K1B, PIP5K1C (phosphatidylinositol-3,4-bisphosphate 5-kinase activity)
DPH6 (acid-ammonia (or amide) ligase activity; Catalysis of the ligation of an acid to ammonia (NH3) or an amide via a carbon-nitrogen bond, with the concomitant hydrolysis of the diphosphate bond in ATP or a similar triphosphate. (Gene Ontology, GO_0016880))
PYCARD (myosin I binding)
PMCH, PMCHL1, PMCHL2 (melanin-concentrating hormone receptor binding)
CYP27B1, RXRA, TCF3 (vitamin D response element binding; Interacting selectively and non-covalently with the vitamin D response element (VDRE), a short sequence with dyad symmetry found in the promoters of some of the cellular immediate-early genes, regulated by serum. (Gene Ontology, GO_0070644))
DCK, DGUOK, TK1 (deoxynucleoside kinase activity; Catalysis of the reaction: ATP + 2'-deoxynucleoside = ADP + 2'-deoxynucleoside 5'-phosphate. (Gene Ontology, GO_0019136))
STEAP2, STEAP3, STEAP4 (cupric reductase activity; Catalysis of the reaction: Cu+ + NAD+ + H+ = Cu2+ + NADH. (Gene Ontology, GO_0008823))
